Cell type: Col2.3, Blood
Species: Mus musculus
Database: singleCellBase
Papers: The bone marrow microenvironment at single-cell resolution
Tissue: Blood

Markers, PMID 30971824 (1):
- Col1a1 (collagen, type I, alpha 1)
